Organism: Caenorhabditis elegans
Source: WormEnrichr library GO Biological Process 2018
Set type: genes annotated to a Gene Ontology biological process

Genes (21):
- rsks-1 (Ribosomal protein S6 kinase beta)
- knl-3 (Kinetochore NuLl)
- spdl-1 (Spindly-like protein spdl-1)
- inpp-1 (Inositol polyphosphate-related phosphatase domain-containing protein)
- lgg-1 (Protein lgg-1)
- grdn-1 (Girdin homolog)
- rod-1 (Kinetochore-associated protein rod-1)
- rbg-1 (Rab3 GTPase-activating protein catalytic subunit)
- unc-22 (Twitchin;non-specific serine/threonine protein kinase)
- ndc-80 (Kinetochore protein ndc-80)
- pat-3 (Integrin beta pat-3)
- F26F2.7 (Protein TAPT1 homolog)
- atg-7 (Ubiquitin-like modifier-activating enzyme ATG7)
- unc-26 (Synaptojanin)
- panl-3 (PAN2-PAN3 deadenylation complex subunit PAN3)
- unc-89 (Muscle M-line assembly protein unc-89)
- unc-15 (Paramyosin)
- zyg-1 (putative serine/threonine-protein kinase zyg-1)
- pat-6 (Paralyzed arrest at two-fold protein 6)
- cpna-1 (Copine family protein 1)
- pat-4 (Integrin-linked protein kinase homolog pat-4)

Gene set: positive regulation of organelle assembly (GO:1902117)
